microRNA set: DPF3
Species: Homo sapiens
Database: miEAA, miRTarBase mature

microRNAs (22):
hsa-miR-204-5p, hsa-miR-211-5p, hsa-miR-26b-5p, hsa-miR-29a-5p, hsa-miR-3613-3p, hsa-miR-3615, hsa-miR-373-3p, hsa-miR-3920, hsa-miR-4446-5p, hsa-miR-4755-5p, hsa-miR-4768-5p, hsa-miR-5006-3p, hsa-miR-5088-3p, hsa-miR-576-5p, hsa-miR-623, hsa-miR-6814-3p, hsa-miR-6817-3p, hsa-miR-6833-3p, hsa-miR-6872-5p, hsa-miR-6873-3p, hsa-miR-7110-3p, hsa-miR-942-5p
